Phenotype: cerebral tracheal branch
Species: Drosophila melanogaster
Database: FlyBase phenotype annotations (phenotypic class, or the anatomical structure affected)
Description: Anteriorly oriented, embryonic/larval trachea that arises from a bifurcation of the cerebropharyngeal branch and targets (tracheates) the brain.
Identifier: FBbt:00000395
Synonyms: CB; cerebropharyngeal (posterior) branch; dorsal cervical posterior branch
Parent terms: is a larval tracheal branch of Tr1; is a primary tracheal branch

Genes whose perturbation gives this phenotype (3):
- dpy (dumpy): dpy<olvR> PMID:12973360
- pio (piopio): pio<2R-16> PMID:12973360
- unpg (unplugged): unpg<r225> PMID:8582298; unpg<r37> PMID:8582298; unpg<r1> PMID:8582298
